# negative regulation of lipid storage

Organism: Homo sapiens
Source: Harmonizome dataset GO Biological Process Annotations 2015
Set type: biological process

Any process that modulates the rate, frequency or extent of lipid storage. Lipid storage is the accumulation and maintenance in cells or tissues of lipids, compounds soluble in organic solvents but insoluble or sparingly soluble in aqueous solvents. Lipid reserves can be accumulated during early developmental stages for mobilization and utilization at later stages of development. (Gene Ontology, GO_0010888)

Genes (16):
- ITGB3 (integrin subunit beta 3)
- PPARA (peroxisome proliferator activated receptor alpha)
- ABCG1 (ATP binding cassette subfamily G member 1)
- PTPN2 (protein tyrosine phosphatase non-receptor type 2)
- OSBPL8 (oxysterol binding protein like 8)
- PNPLA2 (patatin like domain 2, triacylglycerol lipase)
- ITGAV (integrin subunit alpha V)
- NR1H2 (nuclear receptor subfamily 1 group H member 2)
- TNF (tumor necrosis factor)
- PPARG (peroxisome proliferator activated receptor gamma)
- IL6 (interleukin 6)
- CRP (C-reactive protein)
- NFKBIA (NFKB inhibitor alpha)
- ABCA1 (ATP binding cassette subfamily A member 1)
- NR1H3 (nuclear receptor subfamily 1 group H member 3)
- ABHD5 (abhydrolase domain containing 5, lysophosphatidic acid acyltransferase)

Link: http://amigo.geneontology.org/amigo/term/GO:0010888
